Neoponera goeldii: curated Gene Ontology annotations
Source: UniProt-GOA
Evidence codes: EXP inferred from experiment

extracellular region (cellular component, GO:0005576)
- P82414 (M-poneritoxin-Ng3a): located in, EXP PMID:11279030
- P82416 (M-poneritoxin-Ng3c): located in, EXP PMID:11279030
- P82418 (U1-poneritoxin-Ng3e): located in, EXP PMID:11279030
- P82419 (M-poneritoxin-Ng3f): located in, EXP PMID:11279030
- P82415 (U1-poneritoxin-Ng3b): located in, EXP PMID:11279030
- P82417 (M-poneritoxin-Ng3d): located in, EXP PMID:11279030
- P82426 (M-poneritoxin-Ng1d): located in, EXP PMID:11279030
- P82420 (U1-poneritoxin-Ng3g): located in, EXP PMID:11279030
- P82428 (M-poneritoxin-Ng1f): located in, EXP PMID:11279030
- P82423 (M-poneritoxin-Ng1a): located in, EXP PMID:11279030
- P82424 (U1-poneritoxin-Ng1b): located in, EXP PMID:11279030
- P82422 (M-poneritoxin-Ng2b): located in, EXP PMID:11279030
- P82425 (M-poneritoxin-Ng1c): located in, EXP PMID:11279030
- P82421 (U1-poneritoxin-Ng2a): located in, EXP PMID:11279030
- P82427 (M-poneritoxin-Ng1e): located in, EXP PMID:11279030
